UDP-glucose transmembrane transporter activity
Aspergillus nidulans FGSC A4, Gene Ontology annotations

Enables the transfer of a UDP-glucose from one side of a membrane to the other. UDP-glucose is a substance composed of glucose in glycosidic linkage with uridine diphosphate.

Identifier: GO:0005460
Parent terms: is a pyrimidine nucleotide-sugar transmembrane transporter activity
Aspect: molecular function
Evidence codes: IBA biological aspect of ancestor

Genes annotated directly (1):
- hut1: enables, IBA
